# cytoplasmic translational initiation

Organism: Homo sapiens
Source: Harmonizome dataset GO Biological Process Annotations 2025
Set type: biological process
Association: gene-biological process associations from curated gene annotations
Measurement: association by literature curation

The process preceding formation of the peptide bond between the first two amino acids of a protein in the cytoplasm. This includes the formation of a complex of the ribosome, mRNA, and an initiation complex that contains the first aminoacyl-tRNA. (Gene Ontology, GO_0002183)

Genes (37):
- DENR (density regulated re-initiation and release factor)
- DHX29 (DExH-box helicase 29)
- EIF2B1 (eukaryotic translation initiation factor 2B subunit alpha)
- EIF2B2 (eukaryotic translation initiation factor 2B subunit beta)
- EIF2B3 (eukaryotic translation initiation factor 2B subunit gamma)
- EIF2B4 (eukaryotic translation initiation factor 2B subunit delta)
- EIF2B5 (eukaryotic translation initiation factor 2B subunit epsilon)
- EIF2D (eukaryotic translation initiation factor 2D)
- EIF2S2 (eukaryotic translation initiation factor 2 subunit beta)
- EIF2S3 (eukaryotic translation initiation factor 2 subunit gamma)
- EIF2S3B (eukaryotic translation initiation factor 2 subunit gamma B)
- EIF3A (eukaryotic translation initiation factor 3 subunit A)
- EIF3B (eukaryotic translation initiation factor 3 subunit B)
- EIF3C (eukaryotic translation initiation factor 3 subunit C)
- EIF3D (eukaryotic translation initiation factor 3 subunit D)
- EIF3E (eukaryotic translation initiation factor 3 subunit E)
- EIF3F (eukaryotic translation initiation factor 3 subunit F)
- EIF3G (eukaryotic translation initiation factor 3 subunit G)
- EIF3H (eukaryotic translation initiation factor 3 subunit H)
- EIF3I (eukaryotic translation initiation factor 3 subunit I)
- EIF3J (eukaryotic translation initiation factor 3 subunit J)
- EIF3K (eukaryotic translation initiation factor 3 subunit K)
- EIF3L (eukaryotic translation initiation factor 3 subunit L)
- EIF3M (eukaryotic translation initiation factor 3 subunit M)
- EIF4A1 (eukaryotic translation initiation factor 4A1)
- EIF4A2 (eukaryotic translation initiation factor 4A2)
- EIF4B (eukaryotic translation initiation factor 4B)
- EIF4G1 (eukaryotic translation initiation factor 4 gamma 1)
- EIF4H (eukaryotic translation initiation factor 4H)
- EIF5 (eukaryotic translation initiation factor 5)
- MCTS1 (MCTS1 re-initiation and release factor)
- MCTS2 (MCTS family member 2)
- MIF4GD (MIF4G domain containing)
- NCBP1 (nuclear cap binding protein subunit 1)
- NCBP2 (nuclear cap binding protein subunit 2)
- RBM4 (RNA binding motif protein 4)
- SLBP (stem-loop histone mRNA binding protein)

Link: http://amigo.geneontology.org/amigo/term/GO:0002183
